# regulation of Wnt signaling pathway, planar cell polarity pathway

Organism: Sus scrofa
Source: Gene Ontology annotations
Aspect: biological process
Evidence codes: IBA biological aspect of ancestor; IEA electronic annotation

Any process that modulates the frequency, rate or extent of Wnt signaling pathway, planar cell polarity pathway.

Genes annotated directly (3):
- DACT1 (dishevelled binding antagonist of beta catenin 1): involved in, IBA; IEA
- NPHP3 (nephrocystin 3): involved in, IEA
- ZNRF3 (zinc and ring finger 3): involved in, IEA

Further genes annotated to more specific terms (3):
DAB2, NKD1, PLEKHA4

Identifier: GO:2000095
Synonyms: regulation of PCP pathway; regulation of Wnt receptor signaling pathway, planar cell polarity pathway; regulation of Wnt receptor signalling pathway, planar cell polarity pathway; regulation of Wnt-activated signaling pathway, planar cell polarity pathway
Parent terms: is a regulation of non-canonical Wnt signaling pathway
Regulates: regulates Wnt signaling pathway, planar cell polarity pathway
Child terms with annotated genes: positive regulation of Wnt signaling pathway, planar cell polarity pathway (3)
